# glutaminase activity

Organism: Xenopus laevis
Source: Gene Ontology annotations
Aspect: molecular function
Evidence codes: IEA electronic annotation

Catalysis of the reaction: L-glutamine + H2O = L-glutamate + NH4+.

Genes annotated directly: enables, IEA (5):
cad.L, gls.L, gls.S, gls2.L, nadsyn1.L

Identifier: GO:0004359
Parent terms: is a hydrolase activity, acting on carbon-nitrogen (but not peptide) bonds, in linear amides
